Organism: Homo sapiens
Source: miEAA, miRTarBase mature

microRNAs (3):
- hsa-miR-1301-3p
- hsa-miR-149-5p
- hsa-miR-324-3p

microRNA set: CDK5RAP2
